Organism: Homo sapiens
Source: MSigDB 2026.2.Hs, GO biological process

Members (5):
- FOXP3 (forkhead box P3)
- HLA-DRA (major histocompatibility complex, class II, DR alpha)
- HLA-DRB1 (major histocompatibility complex, class II, DR beta 1)
- KCNK18 (potassium two pore domain channel subfamily K member 18)
- KLHL25 (kelch like family member 25)

Set: GOBP_REGULATION_OF_CD4_POSITIVE_CD25_POSITIVE_ALPHA_BETA_REGULATORY_T_CELL_DIFFERENTIATION
regulation of CD4-positive, CD25-positive, alpha-beta regulatory T cell differentiation
Exact source: GO:0032829
